Organism: Gallus gallus
Source: miEAA, miRBase Chromosomes mature

microRNAs (27):
gga-miR-3523, gga-miR-6569-5p, gga-miR-12223-5p, gga-miR-218-5p, gga-miR-458a-5p, gga-miR-6588-3p, gga-miR-143-5p, gga-miR-458b-5p, gga-miR-103-3p, gga-miR-1778, gga-miR-6652-5p, gga-miR-145-3p, gga-miR-458a-3p, gga-miR-7460-5p, gga-miR-6569-3p, gga-miR-1576, gga-miR-143-3p, gga-miR-458b-3p, gga-miR-1609, gga-miR-145-5p, gga-miR-146a-5p, gga-miR-12223-3p, gga-miR-7460-3p, gga-miR-1702, gga-miR-218-3p,
gga-miR-146a-3p, gga-miR-103-1-5p

microRNA set: Chromosome 13
